Organism: Homo sapiens
Source: Harmonizome dataset GO Cellular Component Annotations 2015
Set type: cellular component

Genes (33):
TESPA1, COPS3, AMOT, THEMIS, BASP1, LAT, COPS7A, FLOT1, GPS1, COPS7B, COPS5, NCKIPSD, COPS6, NOD2, EPB41L2, MYH9, DOCK7, PLCG1, HSPA5, COPS4, ATP5F1A, HSPA6, HSP90AB1, COPS8, AMOTL1,
STOML2, HSPA1L, WDR6, TMOD1, GRB2, DYNLL1, DCAF1, COPS2

Gene list: cop9 signalosome
A protein complex that catalyzes the deneddylation of proteins, including the cullin component of SCF ubiquitin E3 ligase; deneddylation increases the activity of cullin family ubiquitin ligases. The signalosome is involved in many regulatory process, including some which control development, in many species; also regulates photomorphogenesis in plants; in many species its subunits are highly similar to those of the proteasome. (Gene Ontology, GO_0008180)
Link: http://amigo.geneontology.org/amigo/term/GO:0008180
